Set: deaf1
Species: Homo sapiens
Database: Harmonizome dataset GeneRIF Biological Term Annotations
Description: DEAF1 transcription factor. This gene encodes a zinc finger domain-containing protein that functions as a regulator of transcription. The encoded proteins binds to its own promoter as well as to that of several target genes. Activity of this protein is important in the regulation of embryonic development. Mutations in this gene have been found in individuals with autosomal dominant mental retardation. Alternative splicing results in multiple transcript variants. [provided by RefSeq, Jun 2014] (NCBI Entrez Gene Database, 10522)
Set type: biological term
Association: gene-biological term associations from literature-supported statements describing functions of genes
Measurement: association by literature curation

Genes (12):
AIRE DEAF1 EGLN1 GSK3A GSK3B HTR1A MTOR PELI1 PIK3CG SP1 XRCC6 ZMYND8
